Organism: Homo sapiens
Source: Harmonizome dataset GO Cellular Component Annotations 2015
Set type: cellular component

Genes (105):
ANAPC1 ANAPC10 ANAPC11 ANAPC13 ANAPC15 ANAPC16 ANAPC2 ANAPC4 ANAPC5 ANAPC7 ASB2 ASB4 BTRC BUB1B CACUL1 CAND1 CCNF CDC16 CDC20 CDC23 CDC26 CDC27 CDKN1B COMMD1 CRBN
CUL1 CUL2 CUL3 CUL4A CUL4B CUL5 CUL7 CUL9 DCAF10 DCAF11 DCAF12 DCAF13 DCAF16 DCAF17 DCAF4 DCAF5 DCAF6 DCAF7 DCAF8 DDB1 DDB2 DTL ELOB ENC1 ERCC8
FBXL15 FBXL19 FBXL2 FBXL21P FBXL3 FBXL5 FBXL7 FBXO15 FBXO17 FBXO2 FBXO25 FBXO27 FBXO31 FBXO4 FBXO44 FBXO6 FBXO9 FBXW11 FBXW5 FBXW7 FBXW8 FZR1 GAN GLMN KCTD10
KCTD13 KEAP1 KLHL12 KLHL13 KLHL2 KLHL20 KLHL21 KLHL22 KLHL25 KLHL3 KLHL41 KLHL42 KLHL7 KLHL8 KLHL9 MAD2L2 PRKN RBX1 RNF7 SKP1 SKP2 SPOP SPOPL TNFAIP1 TRIM21
TRPC4AP UBE2C UBE2S USP47 ZER1

Gene list: cullin-ring ubiquitin ligase complex
Any ubiquitin ligase complex in which the catalytic core consists of a member of the cullin family and a RING domain protein; the core is associated with one or more additional proteins that confer substrate specificity. (Gene Ontology, GO_0031461)
Link: http://amigo.geneontology.org/amigo/term/GO:0031461
